RNA export from nucleus
Mus musculus, Gene Ontology annotations

The directed movement of RNA from the nucleus to the cytoplasm.

Identifier: GO:0006405
Synonyms: RNA export from cell nucleus; RNA export out of nucleus; RNA transport from nucleus to cytoplasm; RNA-nucleus export
Parent terms: is a RNA transport; is a nuclear export
Child terms with annotated genes: mRNA export from nucleus (65); snRNA export from nucleus (4); tRNA export from nucleus (2); pre-miRNA export from nucleus (1)
Aspect: biological process
Evidence codes: IBA biological aspect of ancestor; IDA direct assay; IEA electronic annotation; ISO sequence orthology; ISS sequence or structural similarity

Genes annotated directly (9):
- Tpr (translocated promoter region, nuclear basket protein): involved in, ISS; ISO
- Nxf1 (nuclear RNA export factor 1): acts upstream of or within, IDA PMID:11579093
- Rbm33 (RNA binding motif protein 33): involved in, ISS; IEA; ISO
- Alyref2 (Aly/REF export factor 2): involved in, ISO
- Alyref (Aly/REF export factor): involved in, ISS; ISO
- Nxt1 (NTF2-related export protein 1): acts upstream of or within, IDA PMID:11579093
- Nxf2 (nuclear RNA export factor 2): acts upstream of or within, IDA PMID:16027110; ISO
- Alyreffm3 (Aly/REF export factor family member 3): involved in, ISO
- Alyreffm1 (Aly/REF export factor family member 1): involved in, ISO

Genes annotated directly: involved in, IBA (11):
Pom121l2, Nup153, Nup214, Nup62, Nup188, Nup62cl, Nup155, Rae1, Xpo5, Nup98, Pom121

Further genes annotated to more specific terms (58):
Nup88 Mcm3ap Thoc2l Xpo1 Thoc2 Chtop Ncbp3 Sem1 Pcid2 Thoc3 Fyttd1 Thoc7 Eif4a3l1 Hnrnpa2b1 Thoc5 Rbm8a Ddx19a Pabpn1 Ddx39a Alyreffm10 Nxf3 Nup160 Nxt2 Iws1 Eif4e
Ythdc1 Ncbp1 Eif4a3 Ran Nup93 Zc3h11d Casc3 Nup133 Thoc1 Magohb Magoh Ddx25 Ddx39b Mettl3 Rbm15b Phax Ssb Poldip3 Zc3h11a Xpot Eny2 Nup107 Srsf3 Fmr1 Rasl2-9
Nxf7 Eif4a3l2 Mettl14 Nup85 Thoc6 Gle1 Ncbp2 Sarnp
